# apical distal dendrite (GO:0150014)

Organism: Homo sapiens
Source: miEAA, GO Annotations indirect mature

microRNAs (18):
- hsa-miR-1193
- hsa-miR-147a
- hsa-miR-335-5p
- hsa-miR-3650
- hsa-miR-370-5p
- hsa-miR-382-3p
- hsa-miR-3911
- hsa-miR-3974
- hsa-miR-4434
- hsa-miR-4516
- hsa-miR-4531
- hsa-miR-493-3p
- hsa-miR-5703
- hsa-miR-574-5p
- hsa-miR-644a
- hsa-miR-6770-5p
- hsa-miR-6867-5p
- hsa-miR-7847-3p
